SET1 (histone methyltransferase SET1)
Saccharomyces cerevisiae, TFLink, small- and large-scale evidence

Targets (1047):
AAC3 AAH1 AAT2 ACC1 ACH1 ACO1 ACS1 ACT1 ADE16 ADE3 ADH1 ADH3 ADH6 ADK1 ADO1 ADP1 ADR1 AFG3 AFR1 AGA2 AGE1 AGP1 AGX1 AHA1 AHC1
AHP1 AIM26 AIM34 ALD4 ALD6 ALE1 ALG14 ALP1 AMN1 ANB1 ANP1 ANT1 ANY1 APA2 APE1 API2 APJ1 APS2 APT2 AQY1 ARC35 ARE1 ARG1 ARG3 ARG4
ARG82 ARN1 ARO10 ARO3 ASF2 ASI3 ASK1 ASK10 ASM4 ASN1 ATG1 ATG10 ATG23 ATG31 ATG33 ATG36 ATG39 ATG40 ATG41 ATO2 ATO3 ATP2 ATS1 AVT1 AVT3
AVT6 BAP2 BCD1 BDF1 BDF2 BDH2 BET5 BIO2 BIO3 BIO4 BIO5 BMH1 BMH2 BMT6 BNA2 BNA4 BNA7 BNS1 BOL2 BOL3 BRP1 BTN2 BUD19 BUD20 BUD21
BUD22 BUD25 BUD7 BUD9 BUR6 CAB1 CAF40 CAR1 CAR2 CAT2 CBK1 CBP1 CBR1 CCC2 CCT6 CCW12 CCW22 CDC14 CDC26 CDC3 CDC34 CDC36 CDC4 CDC48 CDC55
CDS1 CGR1 CHC1 CHD1 CHO2 CHS7 CIN1 CIN2 CIN8 CIS1 CIT2 CIT3 CKS1 CLA4 CLB3 CLN1 CLN3 CMC4 CNB1 COG2 COG5 COQ2 COQ8 COR1 COX20
COX23 COX4 COX5A CPA1 CPR1 CRC1 CRS5 CSR1 CTR2 CTT1 CUE5 CUS1 CWC2 CWC25 CWH43 CWP1 CWP2 CYC1 CYM1 CYS3 CYT2 DAL5 DAL81 DAP1 DAS1
DBP10 DBP2 DCP2 DDR2 DED1 DFR1 DGK1 DIA4 DIC1 DIF1 DLD1 DMA1 DNF1 DNF2 DOT6 DPH2 DPM1 DSF1 DSF2 DSK2 DUF1 DUR3 EAF3 ECL1 ECM12
ECM13 ECM15 ECM27 ECM29 ECM3 ECM30 ECM33 ECM5 EDC1 EDC2 EDS1 EFB1 EFM1 EFT1 EGD1 EGH1 EGT2 EIS1 ELO1 EMC3 ENA1 ENO2 ENP2 ENT2 ENT4
ENT5 ENV9 ERG1 ERG11 ERG25 ERG26 ERG27 ERG3 ERG5 ERG9 ERI1 ESBP6 ESS1 ETT1 EXG1 FAA1 FAB1 FAR10 FAS1 FBA1 FBP1 FCY2 FDH1 FDH2 FDO1
FIG1 FIT2 FKS1 FLC2 FMP23 FMP25 FMP45 FMP48 FMT1 FOL2 FPK1 FPR1 FRA1 FRE5 FRS2 FSF1 FTR1 FUI1 FUM1 FUN30 FYV12 GAC1 GAP1 GAT1 GAT2
GCG1 GCN4 GCV2 GCY1 GDB1 GDH1 GDH2 GDS1 GET2 GFD2 GIC2 GID7 GID8 GIP2 GIP3 GIS1 GIS4 GLC3 GLE1 GLG1 GLG2 GLK1 GLN1 GLT1 GLY1
GND1 GPD1 GPD2 GPH1 GPI14 GPI16 GPI18 GPM1 GRX3 GRX6 GSC2 GSH1 GSP2 GSY1 GSY2 GTR1 GTS1 GTT3 GUT1 GUT2 HAA1 HAL1 HAP1 HAP3 HAP4
HBT1 HCH1 HDA2 HEF3 HEK2 HEL1 HEM13 HEM15 HEM3 HER1 HHF1 HHT1 HHY1 HIS4 HIS5 HIT1 HLR1 HMG1 HMO1 HMS1 HMS2 HMX1 HNM1 HNT1 HOC1
HOF1 HOG1 HOR7 HOS4 HOT13 HPF1 HRK1 HRP1 HSH49 HSL1 HSL7 HSP104 HSP12 HSP150 HSP26 HSP42 HTA1 HUB1 HUR1 HUT1 HXT1 HXT11 HXT5 HXT6 HXT7
HYP2 HYR1 ICS2 ICT1 ICY1 IDH1 IDH2 IES6 IGD1 ILS1 ILV2 ILV5 ILV6 IMA2 IMD2 IMD3 IME1 IMG1 INH1 INO1 INP54 IOC3 IPT1 IRA2 IRC13
IRC14 IRC16 IRC2 IRC23 IRC8 ISA1 ISF1 ISU1 ISU2 ISW2 ITR1 IXR1 JEN1 JHD2 JIP3 JIP4 KAP95 KCC4 KEL3 KGD2 KNS1 KRE1 KRE6 KRE9 KTI11
LAP2 LAS21 LAT1 LCL1 LEU4 LOC1 LPX1 LSB1 LSB6 LSM5 LSM8 LSO2 LST8 LUC7 LYP1 LYS20 LYS21 MAD1 MAL31 MAL32 MAM3 MAM33 MAS2 MBF1 MBR1
MCA1 MCH5 MCK1 MCM3 MDH1 MDH2 MDJ1 MDJ2 MDM31 MDM35 MDY2 MEC1 MED2 MED8 MET10 MET13 MET14 MET17 MET28 MET4 MFA2 MFM1 MGA1 MGR3 MHF2
MHP1 MIC26 MIL1 MIM2 MIP1 MIR1 MIT1 MLP2 MLS1 MMF1 MMS1 MNN11 MNN4 MOB2 MOD5 MOG1 MOT1 MOT2 MOT3 MPC2 MPC3 MPM1 MPO1 MRD1 MRH4
MRM1 MRP10 MRP13 MRPL13 MRPL15 MRPL20 MRPL39 MRPL8 MRPS17 MRPS18 MRS2 MRS3 MSA1 MSB2 MSC6 MSC7 MSN2 MSS4 MTC1 MTC7 MTL1 MTQ1 MTR3 MUD1 MYO3
NAF1 NAG1 NAT3 NCE102 NCE103 NCP1 NDE1 NDL1 NEL1 NET1 NFI1 NIP1 NKP1 NKP2 NMA1 NMA111 NMA2 NOC4 NOG2 NOP12 NPA3 NPY1 NRD1 NRP1 NRT1
NTG1 NUM1 NUP100 NUP120 NUP2 NUP60 NUP82 NVJ2 OCA1 OCA5 OCH1 OLE1 OM14 OM45 OPI3 OPI6 OPT1 OPY2 ORC6 ORM2 OSH7 OSW2 OXA1 OYE2 OYE3
PAC1 PAH1 PAM17 PAN1 PAN3 PAR32 PAT1 PAU11 PBI2 PCK1 PCL1 PCL5 PCL7 PCM1 PCS60 PCT1 PDA1 PDI1 PDR12 PDR15 PDR16 PDR3 PDR5 PET123 PET9
PEX2 PEX21 PEX25 PEX28 PEX30 PEX4 PFK2 PGC1 PGK1 PGM2 PHD1 PHM7 PHO4 PHO84 PHO86 PHO91 PIL1 PLM2 PLN1 PMA1 PMA2 PML1 PMP1 PMP2 PMP3
PMR1 PNC1 PNG1 PNS1 POG1 POP6 POR1 POR2 POX1 PPN1 PPZ1 PRE6 PRE7 PRM5 PRP6 PRR2 PRY1 PRY2 PRY3 PSD2 PSF1 PSP1 PSP2 PSR2 PST1
PSY3 PTA1 PTH2 PTK2 PTP1 PTR2 PTR3 PUB1 PUF2 PUF6 PUG1 PUP3 PUS6 PUT1 PUT4 PWP2 PYC1 PYK2 QCR2 QCR6 QCR7 QCR9 RAD14 RAD50 RAD51
RAD54 RAD57 RAS1 RAS2 RBA50 RCF2 RDH54 RDL2 RDS3 REC8 REG2 REH1 RFU1 RGI2 RGL1 RGS2 RHO3 RHO5 RIM20 RIM4 RIM8 RIO1 RIO2 RIP1 RKM3
RMA1 RMI1 RNP1 RNR2 RNR4 ROT2 ROX1 ROX3 RPA14 RPA34 RPB8 RPB9 RPC10 RPC82 RPE1 RPF1 RPF2 RPL10 RPL11B RPL12A RPL13A RPL15B RPL19A RPL19B RPL1A
RPL21B RPL24A RPL26A RPL29 RPL2A RPL30 RPL31B RPL32 RPL33A RPL33B RPL35A RPL35B RPL36B RPL39 RPL41B RPL42A RPL42B RPL6B RPL7A RPL8A RPL9B RPM2 RPN4 RPN6 RPP1A
RPS10A RPS11A RPS14A RPS15 RPS17A RPS18A RPS19A RPS19B RPS20 RPS22A RPS22B RPS23B RPS24A RPS25B RPS26A RPS26B RPS29A RPS29B RPS3 RPS4A RPS6A RPS6B RPS7B RPS8A RPS8B
RPS9A RRD1 RRG1 RRN11 RRN5 RRN6 RRP17 RRP6 RRS1 RRT14 RRT15 RRT5 RRT7 RSB1 RSC30 RSC4 RSC6 RSM7 RSN1 RTK1 RTN2 RTS3 SAC3 SAM3 SAN1
SBP1 SCC4 SCT1 SDH1 SDH2 SDH3 SDH6 SDS22 SDS23 SEC23 SEC28 SEC3 SEC31 SEC59 SEC61 SEC62 SEC72 SED5 SEF1 SER1 SER3 SES1 SET1 SFC1 SFH1
SFK1 SGA1 SGF29 SHR5 SIS1 SIT4 SKI7 SKN1 SKP2 SKS1 SLA1 SLA2 SLD5 SLI15 SLM2 SLM4 SLM5 SLP1 SLS1 SLX8 SLZ1 SMC2 SMF1 SMI1 SMM1
SMX3 SMY2 SNA2 SNA4 SND1 SNF11 SNQ2 SNU13 SNX3 SOD1 SOD2 SOH1 SOL2 SOL4 SOM1 SOP4 SPG1 SPG4 SPG5 SPO12 SPO19 SPO20 SPO24 SPO77 SPS100
SPT8 SRB2 SRB8 SRF1 SRL1 SRO9 SSA1 SSA3 SSA4 SSB2 SSD1 SSF1 SSK22 SSO1 STB1 STE14 STE50 STH1 STL1 STP4 STR3 STU1 SUE1 SUI1 SUL2
SUR1 SUR2 SUT1 SWC3 SWD3 SWH1 SWI1 SWI3 SXM1 SYO1 TAH1 TAH11 TAL1 TDA4 TDH1 TDH2 TDH3 TEC1 TEF1 TEM1 TES1 TFC3 TFS1 TGL5 TGS1
THI2 THI3 THI7 TIF4631 TIM23 TIM9 TIP1 TIP41 TKL2 TLD1 TMA10 TMA108 TMA19 TNA1 TOG1 TOM40 TOM71 TOS3 TOS8 TPC1 TPO1 TPO2 TPO4 TPS1 TPS2
TRF5 TRM112 TRM13 TRM732 TRR1 TRS31 TRX1 TSA1 TSC10 TSC11 TSR1 TSR3 TUB2 TY1A-A TY1A-ML2 TY1A-MR1 TY1A-NL2 TY1A-PR3 TY1B-ML2 TY1B-MR1 TY1B-NL2 TY1B-PR3 TY2A-DR1 TY2B-DR1 TY4A-J
TYS1 UAF30 UBI4 UBP1 UBP15 UBP5 UBX6 UFO1 UGA2 UGA3 UGA4 UGO1 UGP1 ULA1 UME6 UPS1 URA5 USV1 UTH1 UTP6 UTR5 VHR1 VHR2 VHS1 VMA13
VMA4 VMA6 VMA7 VPS13 VPS17 VPS55 VPS71 VPS8 VTS1 WSC4 WTM1 XBP1 YAF9 YAH1 YAP1801 YAP1802 YAP5 YAP6 YAT1 YCH1 YCT1 YET1 YET3 YGK1 YHC3
YHK8 YHM2 YHP1 YIH1 YKT6 YME2 YML6 YNG1 YOS1 YOX1 YPS1 YPT11 YRF1-3 YRF1-6 YSY6 YTM1 ZEO1 ZIM17 ZRG8 ZRT1 ZTA1 ZWF1
